positive regulation of reactive oxygen species metabolic process
Homo sapiens, miEAA, miRPathDB GO Biological process mature

microRNAs (28):
- hsa-miR-125b-5p
- hsa-miR-574-3p
- hsa-miR-200a-3p
- hsa-miR-708-5p
- hsa-miR-22-3p
- hsa-miR-126-3p
- hsa-miR-101-3p
- hsa-miR-26b-5p
- hsa-miR-29b-3p
- hsa-miR-206
- hsa-miR-130a-3p
- hsa-miR-135a-5p
- hsa-miR-146a-5p
- hsa-miR-663a
- hsa-miR-143-3p
- hsa-miR-133b
- hsa-miR-21-5p
- hsa-miR-15b-5p
- hsa-miR-34a-5p
- hsa-miR-34c-5p
- hsa-miR-590-5p
- hsa-miR-9-5p
- hsa-miR-145-5p
- hsa-miR-5003-5p
- hsa-miR-125a-5p
- hsa-miR-224-5p
- hsa-miR-222-3p
- hsa-miR-378a-3p
